# ATP-dependent protein disaggregase activity

Organism: Aspergillus nidulans FGSC A4
Source: Gene Ontology annotations
Aspect: molecular function
Evidence codes: IEA electronic annotation

An ATP-dependent molecular chaperone activity that mediates the solubilization of ordered protein aggregates.

Genes annotated directly (1):
- cdc48 (AAA family ATPase CDC48): enables, IEA

Identifier: GO:0140545
Parent terms: is a ATP-dependent activity; is a protein-containing complex destabilizing activity
